Organism: Gallus gallus
Source: Gene Ontology annotations
Aspect: biological process
Evidence codes: IBA biological aspect of ancestor

Genes annotated directly (1):
- CER1 (cerberus 1, DAN family BMP antagonist): involved in, IBA

Further genes annotated to more specific terms (18):
- ASB2 (ankyrin repeat and SOCS box containing 2)
- NOTCH1 (notch 1)
- PITX2 (paired like homeodomain 2)
- NPHP3 (nephrocystin 3)
- VANGL2 (VANGL planar cell polarity protein 2)
- NOTCH2 (notch 2)
- ALDH1A2 (aldehyde dehydrogenase 1 family member A2)
- IHH (indian hedgehog)
- GATA4 (GATA binding protein 4)
- CCDC39 (coiled-coil domain containing 39)
- DNAAF1 (dynein axonemal assembly factor 1)
- CCDC103 (coiled-coil domain containing 103)
- DLL1 (delta like canonical Notch ligand 1)
- ZIC3 (Zic family member 3)
- SMO (smoothened, frizzled class receptor)
- CCDC40 (coiled-coil domain containing 40)
- TBX20 (T-box 20)
- DVL1 (dishevelled segment polarity protein 1)

GO term: determination of heart left/right asymmetry
Determination of the asymmetric location of the heart with respect to the left and right halves of the organism.
Identifier: GO:0061371
Synonyms: determination of cardiac left/right asymmetry
Parent terms: is a determination of left/right symmetry; part of heart development
Child terms with annotated genes: heart looping (19)
